Organism: Rattus norvegicus
Source: Rat Genome Database disease ontology annotations
Evidence codes: ISO sequence orthology; ISS sequence or structural similarity

Genes annotated directly (1):
- Rpl5 (ribosomal protein L5): ISO from OMIM; ISO from ClinVar PMID:16199547; ISO PMID:19061985; 6 more

Disease: Diamond-Blackfan anemia 6
A Diamond-Blackfan anemia that has material basis in heterozygous mutation in the RPL5 gene on chromosome 1p22.1.
Identifier: DOID:0111879
Synonyms: Aase Smith Syndrome 2; Aase-Smith syndrome II; anemia and triphalangeal thumbs; congenital anemia and triphalangeal thumbs; DBA6; hypoplastic anemia-triphalangeal thumbs, Aase-Smith type
Parent terms: is a autosomal dominant disease; is a Diamond-Blackfan anemia
